Organism: Candidozyma auris
Source: Gene Ontology annotations
Aspect: biological process
Evidence codes: IEA electronic annotation

Genes annotated directly: acts upstream of or within, IEA (53):
B9J08_005060 B9J08_002044 B9J08_002504 B9J08_001358 CJI97_002049 B9J08_000257 CJI97_000312 B9J08_001139 B9J08_004983 B9J08_003154 CJI97_000168 B9J08_001607 B9J08_001769 B9J08_004784 CJI97_002430 CJI97_000916 B9J08_000898 B9J08_000312 CJI97_000428 B9J08_003876 B9J08_004881 CJI97_003568 CJI97_005144 CJI97_004600 B9J08_004039
B9J08_002923 CJI97_002235 CJI97_003226 B9J08_001252 CJI97_001703 CJI97_003016 CJI97_001861 CJI97_004668 CJI97_003985 B9J08_004852 CJI97_000771 B9J08_002943 CJI97_003823 B9J08_000166 B9J08_005365 CJI97_001019 CJI97_001418 B9J08_001026 CJI97_003948 B9J08_000428 B9J08_000999 B9J08_000770 B9J08_003817 CJI97_000258 CJI97_001246
B9J08_002318 B9J08_003749 B9J08_001188

Further genes annotated to more specific terms (151):
B9J08_000025, B9J08_000028, B9J08_000065, B9J08_000135, B9J08_000160, B9J08_000230, B9J08_000352, B9J08_000708, B9J08_000910, B9J08_000942, B9J08_000979, B9J08_000992, B9J08_001065, B9J08_001304, B9J08_001377, B9J08_001430, B9J08_001453, B9J08_001495, B9J08_001598, B9J08_001611, B9J08_001623, B9J08_001625, B9J08_001782, B9J08_001879, B9J08_001912,
B9J08_001945, B9J08_002061, B9J08_002121, B9J08_002135, B9J08_002153, B9J08_002294, B9J08_002316, B9J08_002490, B9J08_002508, B9J08_002620, B9J08_002644, B9J08_002827, B9J08_002908, B9J08_002952, B9J08_002957, B9J08_002981, B9J08_003018, B9J08_003021, B9J08_003035, B9J08_003059, B9J08_003080, B9J08_003101, B9J08_003196, B9J08_003201, B9J08_003288,
B9J08_003293, B9J08_003327, B9J08_003474, B9J08_003477, B9J08_003485, B9J08_003494, B9J08_003495, B9J08_003574, B9J08_003641, B9J08_003680, B9J08_003687, B9J08_003713, B9J08_003727, B9J08_003745, B9J08_003890, B9J08_003906, B9J08_003927, B9J08_003963, B9J08_004009, B9J08_004014, B9J08_004070, B9J08_004251, B9J08_004320, B9J08_004323, B9J08_004414,
B9J08_004495, B9J08_004502, B9J08_004566, B9J08_004574, B9J08_004598, B9J08_004621, B9J08_004801, B9J08_004807, B9J08_004867, B9J08_004874, B9J08_004907, B9J08_004966, B9J08_004979, B9J08_004991, B9J08_005015, B9J08_005220, B9J08_005301, B9J08_005305, B9J08_005399, B9J08_005426, B9J08_005486, B9J08_005488, CJI97_000071, CJI97_000140, CJI97_000163,
CJI97_000166, CJI97_000352, CJI97_001011, CJI97_001033, CJI97_001173, CJI97_001301, CJI97_001416, CJI97_001541, CJI97_001628, CJI97_001654, CJI97_001685, CJI97_001699, CJI97_001712, CJI97_001737, CJI97_001853, CJI97_001859, CJI97_002053, CJI97_002252, CJI97_002326, CJI97_002464, CJI97_002606, CJI97_002618, CJI97_002981, CJI97_003030, CJI97_003052,
CJI97_003092, CJI97_003131, CJI97_003267, CJI97_003402, CJI97_003405, CJI97_003428, CJI97_003559, CJI97_003569, CJI97_003714, CJI97_003716, CJI97_003755, CJI97_004061, CJI97_004578, CJI97_004584, CJI97_004585, CJI97_004645, CJI97_004651, CJI97_004798, CJI97_004950, CJI97_004991, CJI97_005062, CJI97_005225, CJI97_005389, CJI97_005441, CJI97_005448,
CJI97_005716

GO term: RNA processing
Any process involved in the conversion of one or more primary RNA transcripts into one or more mature RNA molecules.
Identifier: GO:0006396
Parent terms: is a primary metabolic process; part of gene expression; part of RNA biosynthetic process
Child terms with annotated genes: mitochondrial RNA processing (2); RNA 5'-end processing (12); rRNA processing (41); mRNA processing (45); tRNA processing (70); RNA splicing (38); snRNA processing (2); RNA 3'-end processing (9); sno(s)RNA processing (1)
